GO term: mitotic G2 DNA damage checkpoint signaling
Species: Drosophila melanogaster
Database: Gene Ontology annotations
Description: A mitotic cell cycle checkpoint that detects and negatively regulates progression through the G2/M transition of the cell cycle in response to DNA damage.
Identifier: GO:0007095
Synonyms: G2/M transition DNA damage checkpoint; mitotic cell cycle G2/M transition DNA damage checkpoint; mitotic G2 DNA damage checkpoint; signal transduction involved in G2 DNA damage checkpoint; signal transduction involved in G2/M transition DNA damage checkpoint; signal transduction involved in mitotic G2 DNA damage checkpoint
Parent terms: is a mitotic DNA damage checkpoint signaling; is a mitotic G2/M transition checkpoint
Aspect: biological process
Evidence codes: IBA biological aspect of ancestor; IEA electronic annotation; IMP mutant phenotype

Genes annotated directly (6):
- Cdk1 (Cyclin-dependent kinase 1): involved in, IMP PMID:24214341; IBA
- Dsor1 (Downstream of raf1): involved in, IMP PMID:17011495
- mre11 (meiotic recombination 11): involved in, IMP PMID:16020777; IBA
- nbs (nbs): involved in, IMP PMID:19395318; IEA; IBA
- Tctp (Translationally controlled tumor protein): involved in, IMP PMID:24352200
- tefu (telomere fusion): involved in, IMP PMID:16020777

Genes annotated directly: involved in, IBA (5):
CG43295, Claspin, grp, l(2)dtl, mus101
